USP47
Homo sapiens, Enrichr library BioPlex 2017

Set type: proteins that physically interact with the named protein or belong to its complex
Resource: http://bioplex.hms.harvard.edu/

Genes (63):
- KIF22 (kinesin family member 22)
- DENR (density regulated re-initiation and release factor)
- NARS1 (asparaginyl-tRNA synthetase 1)
- TBCCD1 (TBCC domain containing 1)
- HDLBP (high density lipoprotein binding protein)
- FARSB (phenylalanyl-tRNA synthetase subunit beta)
- QRSL1 (glutaminyl-tRNA amidotransferase subunit QRSL1)
- NUP35 (nucleoporin 35)
- HELLS (helicase, lymphoid specific)
- BTRC (beta-transducin repeat containing E3 ubiquitin protein ligase)
- ETF1 (eukaryotic translation termination factor 1)
- HOGA1 (4-hydroxy-2-oxoglutarate aldolase 1)
- TCEA1 (transcription elongation factor A1)
- AVIL (advillin)
- FBXW11 (F-box and WD repeat domain containing 11)
- DDI1 (DDI proteasomal shuttling factor 1)
- RAD21 (RAD21 cohesin complex component)
- HMGN5 (high mobility group nucleosome binding domain 5)
- RBM12 (RNA binding motif protein 12)
- CYB5R3 (cytochrome b5 reductase 3)
- TOMM34 (translocase of outer mitochondrial membrane 34)
- VAMP3 (vesicle associated membrane protein 3)
- RECQL (RecQ like helicase)
- AURKA (aurora kinase A)
- PPP1R8 (protein phosphatase 1 regulatory subunit 8)
- RPRD1B (regulation of nuclear pre-mRNA domain containing 1B)
- CTNNBL1 (catenin beta like 1)
- NSDHL (NAD(P) dependent 3-beta-hydroxysteroid dehydrogenase NSDHL)
- NCF2 (neutrophil cytosolic factor 2)
- SYAP1 (synapse associated protein 1)
- MCTS1 (MCTS1 re-initiation and release factor)
- PUS1 (pseudouridine synthase 1)
- EEF1A2 (eukaryotic translation elongation factor 1 alpha 2)
- NAA15 (N-alpha-acetyltransferase 15, NatA auxiliary subunit)
- ADSL (adenylosuccinate lyase)
- VRK1 (VRK serine/threonine kinase 1)
- PLS1 (plastin 1)
- SNX3 (sorting nexin 3)
- IST1 (IST1 factor associated with ESCRT-III)
- CLPP (caseinolytic mitochondrial matrix peptidase proteolytic subunit)
- MAPK14 (mitogen-activated protein kinase 14)
- LRRC40 (leucine rich repeat containing 40)
- LYPLA1 (lysophospholipase 1)
- RND2 (Rho family GTPase 2)
- UBXN1 (UBX domain protein 1)
- ASTE1 (asteroid structure-specific endonuclease 1)
- RPRD1A (regulation of nuclear pre-mRNA domain containing 1A)
- PAK2 (p21 (RAC1) activated kinase 2)
- OTUB1 (OTU deubiquitinase, ubiquitin aldehyde binding 1)
- FEN1 (flap structure-specific endonuclease 1)
- SPATA20 (spermatogenesis associated 20)
- LETM1 (leucine zipper and EF-hand containing transmembrane protein 1)
- STN1 (STN1 subunit of CST complex)
- RHPN1 (rhophilin Rho GTPase binding protein 1)
- PPP2R5D (protein phosphatase 2 regulatory subunit B'delta)
- MDC1 (mediator of DNA damage checkpoint 1)
- SNX6 (sorting nexin 6)
- EEA1 (early endosome antigen 1)
- SF3A3 (splicing factor 3a subunit 3)
- TRMT2A (tRNA methyltransferase 2A)
- DNAJC2 (DnaJ heat shock protein family (Hsp40) member C2)
- POLR2M (RNA polymerase II subunit M)
- INPP5K (inositol polyphosphate-5-phosphatase K)
